Organism: Homo sapiens
Source: Harmonizome dataset CTD Gene-Disease Associations (part 1 of 2)
Set type: disease
Association: gene-disease associations by manual literature curation
Measurement: association by literature curation

Genes (6174):
ATP7A, ATP7B, ABCB4, SOD1, BSCL2, APP, DMD, IFNG, PSEN1, OVAAL, HBEGF, HBB, TTPA, F7, CA2, PDE6B, ALB, NPHP3, ABCC6, ERBB2, PRKN, VIM, HCN1, SNCA, ESR1,
FAS, S100B, IL6, TNF, CAT, BCL2, FOS, CCL2, IL1B, JUN, SOD2, CASP3, RELA, BAX, HMOX1, NOS2, VEGFA, CCND1, EGR1, TP53, PTGS2, NFKB1, ICAM1, AKT1, DDIT3,
NFKBIA, GSK3B, CEBPB, COL1A1, MAPK3, MYC, MAPK1, PPARG, TGFB1, CDKN1A, IL1A, SERPINE1, MAPK8, BCL2L1, GSTP1, MMP9, ATF3, HSPA5, NFE2L2, SPP1, MKI67, IGF1, HSPB1, GJA1, VCAM1,
IL10, EDN1, CXCL8, GSR, TAC1, TIMP1, IL2, S100A8, CASP8, GCLM, HSPA8, PCNA, CASP9, NR3C1, ABCG2, CTSB, LCN2, CXCL1, ACTB, EGFR, BDNF, TIMP2, PARP1, ABCB1, ABCC1,
GPX1, CDKN1B, CTNNB1, STAT3, CCNB1, CLU, TFRC, CYP1A2, CTSD, NQO1, BNIP3, GADD45A, ODC1, PRKCD, CP, HIF1A, CYP1A1, XDH, KLF4, GPNMB, CYP2E1, MPO, HRAS, MAPK9, IL1RN,
GPX3, CALR, AGT, IL12B, NUPR1, HSPA1A, NOS1, ABCC3, ATF4, ACTA2, CFLAR, G6PC1, CD44, CCL3, GCLC, COL3A1, ALDH1A1, HSP90AA1, TGFBR2, SLC2A1, EIF2AK3, MMP2, RAD51, IL4, CXCL2,
GFAP, JUNB, MMP13, TYMS, TLR4, CEBPA, NR4A1, MT1A, GSTM1, IGFBP1, BTG2, IGFBP3, CREB1, POMC, CCNA2, DNMT1, IRS1, GADD45G, S100A9, CYP1B1, TNFRSF1A, CCNB2, MMP3, PPARGC1A, DUSP1,
LEP, MSMO1, MAPK14, CCN2, FASN, EEF1A1, GSTA1, CNR1, H2AX, PTEN, POR, UCHL1, CXCL10, F3, XBP1, TAGLN, CASP4, FOSB, HMGCS1, SP1, PPARA, CDK1, ARC, SRC, UCP2,
NOS3, GAD1, LGALS3, FN1, SLC20A1, TH, TNFSF10, CDH1, EIF4EBP1, SOCS3, CD36, BIRC5, RGS2, CASP6, ABCC4, BAD, PCK1, NT5E, RHOA, THBS1, TNFRSF12A, ANXA5, ACO2, CTSL, CCNG1,
ATM, ASNS, CD14, DDIT4, RRM2, ANGPTL4, GHR, CDK2, FABP4, ITGAM, KRT8, SRXN1, LOX, MDM2, ANXA1, S100A4, FOSL1, NGF, CREM, TNFRSF10B, EDNRB, RPS6, LPL, TGFB2, CASP2,
CASP7, ABCC5, PLAU, IL18, ATP2A2, GDNF, NRP1, PRKCB, STAT1, CXCR4, GOT1, SMAD3, E2F1, FASLG, ANXA2, CDKN1C, NCF2, APEX1, HGF, HSPD1, TSC22D1, GSTA2, PSAT1, SREBF1, APOB,
ACHE, ABCC2, PRKCA, IGF1R, KIF20A, LYZ, IL1R1, TGFB3, TJP1, SLC25A4, CYCS, AIFM1, NOL3, FADS2, PPP1R15A, COX6A1, NR1I2, GAPDH, TOP2A, MAOA, FKBP1B, CEBPD, HSPH1, GSTA4, ABAT,
CCL5, CRYAB, IFRD1, ARG2, CITED2, DNAJB9, PTGS1, DBP, EZR, PENK, TIMP3, CCND2, LDHB, PLAUR, SLC40A1, APAF1, CDC20, MCL1, RXRA, KDR, TUBA4A, MTOR, RBP1, SERPINH1, KRT18,
DRD2, CYBB, INHBA, MARCKS, MMP12, ID2, GPT, TK1, PDIA3, BCL2L11, PRDX1, RAD51AP1, PROCR, SRM, ALAD, IER3, SDF2L1, CCN1, SQSTM1, TNC, COL1A2, UBC, CHAC1, SPARC, POSTN,
EFNA1, ENC1, BRCA1, HIPK2, NR2F2, NCF1, ARG1, SGK1, AK4, PLA2G4A, S100A11, B2M, RTN4, MT2A, UBE2C, IL12A, ADIPOR2, GSS, MAPT, GSTM3, IL15, RAC1, EGR3, GSTM2, AURKB,
CAV1, C3, PMAIP1, SCARB1, ERN1, GADD45B, AQP1, FLT1, CYC1, SYP, TGIF1, CASP12, DCN, NES, BMP4, TPM1, IGF2, TXNIP, VLDLR, DDC, CLIC4, COL5A2, KLF6, CCL7, PBK,
PRNP, CASP1, MIF, NPY, CHEK2, CREBBP, APOE, JUND, CYP26B1, UBE2T, HSP90B1, NDRG1, THBS2, GEM, PDGFRB, NTRK2, HMGB2, ELOVL6, BASP1, CHPT1, CYP3A4, ABHD11, TSC22D3, EMP1, CENPF,
NFAT5, TPX2, HMGCR, ATF2, CDC6, RB1, GRIN1, TXNRD1, GPC1, HK2, STC2, ENO1, EPHX1, OCLN, STMN1, NOX4, BIRC3, SRGN, PRDX6, CD68, EPO, CHEK1, SMOC2, FOSL2, SOCS1,
RASD1, HSPA2, BBC3, ACADM, EIF2S1, CYBA, FOXQ1, PTPRD, MAP1LC3B, HSP90AB1, GPX4, GSTA3, COL4A1, MAT2A, VASP, NOCT, NFIL3, MBP, DNAJB1, MBD1, GCH1, FGFR1, MAP2K1, IVNS1ABP, LAMC2,
EXO1, PMP22, SLC6A3, ACSL1, CYP2C9, FKBP5, CDKN2A, PDK1, SCNN1A, MAP2K6, PDYN, ASPH, SLC1A5, MMP1, CTH, SCD, SOD3, RGS16, PTX3, ATP5F1B, ATP1B1, FABP3, SLC31A1, MTHFD2, RPSA,
AQP5, GDF15, KRT19, AVP, BUB1B, NFKBIZ, ALOX5AP, CGREF1, EGR2, SLC3A2, MT1G, SHCBP1, SLC16A6, SLC2A4, RBP4, HSPA1B, ADAM8, CDKN3, ANXA3, CXCL5, ME1, BAK1, FKBP4, EDNRA, F2,
AHR, KLF9, ATP1A1, ACTG2, COTL1, NR1I3, CTSS, MCAM, FOXA2, BIN1, TMT1A, HSPA9, PTGDS, HDAC1, ENPP2, PDE4B, ADORA2A, STIP1, DES, DUSP8, FOXO1, TUBB2A, TNFAIP3, SMAD7, PFKFB3,
ASS1, COMT, CSF2, PRKCE, SPSB1, FADS1, CD83, PKM, STAR, NTF3, KLF5, SPHK1, ITGB1, TNFRSF11B, ITPR1, MFGE8, PTMA, GPX2, MME, CD9, LGALS1, NAMPT, NRXN2, EPHX2, ALAS2,
MCM6, SLIT2, TF, PLPP3, GAS6, ZFP36, HSPE1, CHI3L1, PTK2B, CDCA8, RBL1, ACACA, NPPB, IDI1, SPON1, PALLD, PF4, MAP3K8, TUBB6, RRAD, F2R, SAT1, SLC2A3, AGTR2, SPC25,
RPS6KB1, LOXL1, ZBTB20, ALAS1, CCNE2, EFNA5, B4GALT6, GSTO1, SLC30A1, NUSAP1, HADH, CCNE1, AQP3, CDC42, MCM4, BAMBI, PDLIM7, APOA1, CDO1, ALDH2, CIRBP, CDKN2C, G6PD, CCND3, TPD52L1,
TPD52, JAK1, MAP3K5, NR3C2, FDFT1, FOXO3, WNT4, AQP4, SQLE, PTGES, DHFR, PPIF, ZBTB16, PDK4, PRDX2, NPPA, ITGA5, TPI1, PLSCR1, PPL, MELK, DRD1, PDGFA, E2F8, CYP2B6,
LAMB3, BTG3, GRB10, ACKR3, FGL1, SLC22A5, UNG, PLSCR4, FOXM1, PIK3R1, IL13RA1, RBBP4, FBN1, FLNC, ADRB2, SLCO3A1, XIAP, DIABLO, ABCB11, CDCA2, GRIK5, AQP9, TKT, IFIT1, MMD,
SET, STX3, SMAD2, CKB, NUF2, GRIA2, MYH10, SYT7, BECN1, SLC1A2, PYCARD, SDC4, MYL9, LDHA, AP1S2, RPS6KA3, NUCB2, ORM1, APOA4, FBXO32, LEPR, ALDOA, ELN, OSMR, TFAM,
MGP, CCDC80, HSD11B2, MET, UHRF1, HERPUD1, PSMC5, PLCB1, ADD3, CPT1A, FSHB, DSC2, MEF2A, MCM2, DUSP10, INHBB, TUBA1A, PDIA6, LHB, SCARB2, ANGPTL6, SLC18A2, ERBB3, CSF2RA, BCL3,
GRIA3, SERPINE2, RUNX1, CDCA7, NAB2, SLC25A1, IFNGR2, COL6A1, MUC1, RHOB, CYB5A, BID, NID1, MMP8, SULT1A1, MMP14, IRS2, SOCS2, RPL6, PLOD2, BCAT1, ARHGDIA, LIFR, CXCL12, CALM1,
SESN2, SLC13A3, PCDH7, MAP3K6, PFKP, PHLDA3, ATF5, MCM10, GNAS, RASSF4, PHGDH, GJB1, CCNL2, NR1D2, MGST1, CYB5R3, CENPA, SHMT1, RAMP2, MRC1, CDCA3, FHL2, PRKAA1, REL, CX3CL1,
TTK, TSHZ1, CDH13, WSB1, PAK1, SORL1, INSIG1, CXCL9, MCM5, PIGA, PLAC8, GALM, HMGN3, NEXN, MYOF, YAP1, DUSP4, NR0B2, FABP5, MYH7, PIM1, LAMA5, AKAP12, FADD, SERPINB2,
AREG, MCM7, DHCR24, SLC11A2, RYR2, IFITM1, ANGPT2, FMO2, CDK6, ATP5F1A, FOLR1, GLS, ABCA1, KIFC1, ANKRD1, ATP1A2, HSF1, ACLY, AGPAT4, ITGA6, KLF2, UGT1A1, IGFBP2, MAP1B, RASL11B,
NQO2, CD151, ELF3, DBI, S100A6, EPAS1, MAFF, TRIB3, CDK4, NPR3, COQ8A, RGS4, SESN1, CD74, FZD8, SLC6A4, MBNL3, CD40, JPT1, DACT1, MTHFD1L, LIMA1, MGMT, GLUL, HES1,
CCR2, VWF, NEDD9, HMMR, CKAP2, SLC16A3, ERCC1, EPCAM, CCDC3, EIF2A, LRRN1, NOG, DDX5, HEPH, PTPRO, SYT12, SMAD1, SHH, CD63, POLA1, SRSF1, ADORA2B, ANXA4, GAL, PDGFRA,
RARA, VGF, ADCY7, PAM, PEBP1, MTR, S100A10, ADM, SCHIP1, EIF4G3, DHCR7, NGFR, BNIP3L, PCK2, LPAR1, SERPINA3, GNAI2, SAA1, BDKRB1, TFAP4, FBLN2, SLC16A10, CFTR, FDPS, MMP7,
UCP1, SOX9, TNFSF9, AURKA, TMEM163, TGM2, CNN2, MLLT3, TLR2, TFAP2A, ALDH18A1, DICER1, COL8A1, TGFBR3, FCGR2A, PLAT, EGF, SLC22A2, CDH2, A2M, MAP2K2, BIRC2, SCD5, SLC39A14, SLC6A8,
GSTM5, PHLDA1, CHST11, RPA2, FADS3, KDELR3, HSPB6, SYNCRIP, AXL, PPP2CA, SKP2, MAPK4, ARHGAP22, EIF2B4, PARVA, HMGB1, PRLR, BHMT, IL33R, RELN, RFC3, HOMER1, TFPI, FCER1G, GLIPR1,
OGA, MAP4K4, CRIP1, IL1R2, GATA3, PKIA, KNL1, NPTX2, COL15A1, UQCRFS1, NR5A2, APOD, HMOX2, ALDH1A3, TPM4, HNRNPA2B1, NR4A2, TBX2, MFAP5, LILRB3, RGS1, IFI30, QSOX1, IL6R, EIF1,
TM4SF1, GM2A, CLDN1, PSMB5, RNASE4, PKLR, DNMT3A, GRK6, MATN2, KIF22, POLE2, RCAN1, ECH1, CD38, MAT1A, UBD, TRIB1, AZIN1, H19, KCNJ8, BMPR2, ADORA1, SYT1, SFTPD, HSD17B4,
GAP43, HSPA4, ECI1, LEF1, DECR1, GPAT3, RAC2, MSN, PLN, FST, ITGAV, HSPA4L, ALDH1A2, VCAN, SIRT1, SUMF1, CXXC5, KLF13, SELENOM, PIK3CA, COX5A, ISYNA1, SIRPA, RHOC, CEP55,
PPARD, ADRA1B, MGLL, LDLR, NCOA7, PHB1, UCK2, SPDL1, EPOR, DST, LOXL2, GFRA1, CKM, OBSL1, CLEC4D, PLK1, CALCA, TAP1, SLC27A2, RACGAP1, PROM1, USP18, ROCK2, TXNL1, ACOX2,
AS3MT, FOXA1, TUBB2B, RAB31, CYP27A1, CDC25B, PDGFB, GPR137B, MBNL1, AKAP1, NREP, SPTBN1, LBP, GATA6, ITGB6, FUS, IER5, GINS2, PRC1, KIF23, ISG15, ITM2A, KIF1A, FNDC3B, KITLG,
CYP39A1, CDC25C, CTSH, SLC7A2, GNMT, SFN, GBP2, UGT1A6, GSN, ERRFI1, N4BP2L1, WDHD1, TCF19, CAPG, MERTK, IDH3A, FOXO4, APCDD1, CBR3, SOX4, CFL1, SLC1A3, PTK2, PDXK, ASF1B,
TUBB, HSPB8, GPAM, TUBB3, EEF1G, P2RX7, LMCD1, LUM, FBLN1, TMEM97, GNG2, TMEM45B, FBLIM1, PPP1R15B, CTSC, RELB, PDIA4, IL5, CD52, CX3CR1, NPPC, CLIP1, PPM1A, CALB1, PAWR,
POLB, WIPI1, TNFRSF19, CFB, BCL6, MAP2, HPGD, DKK3, DFFA, ATP5F1D, UBE2B, SDCBP, KEAP1, PRKAG2, SIVA1, SERPING1, TMEM43, TYROBP, RCAN2, SLC7A11, GH1, TXN, XRCC1, FYN, EEF2,
PTCH1, CAMK2B, SMOX, MTTP, ANGPT1, NBL1, FRZB, ERCC6L, FXYD5, SPARCL1, C1S, EIF4E, CUL1, OGDH, ACADVL, TMSB10, GRIN2B, CSF3, HAMP, TMPO, DNMT3B, EMP2, ATAD2, TRAF4, RHEB,
CDKN2D, TCF7L2, RPS7, MYO5A, ITGB2, NRG1, ABL1, CDC25A, DUSP5, STAT6, COL5A1, PAPSS2, NFIX, ACOX1, SLC16A1, PRTN3, IGSF1, KDM2B, SLC32A1, AFP, TGFBI, PPP1R1B, GSDME, LGMN, PCTP,
ZFP36L1, SLC25A20, UCP3, FMO3, THBD, OAT, MGST2, MAP2K3, TNNI3, NUCLEOLIN, AHNAK, CXCL14, SLC1A4, ITGA3, H6PD, PPIB, TGFB1I1, TWIST1, STEAP4, SPRR1A, LRG1, SOX11, DDIT4L, PTPRK, TNNC1,
MYLK, ALOX5, ACSS1, DPEP1, ADIPOQ, COX7A2, NR1H4, OSGIN1, PARK7, SLPI, HP, IL6ST, AGTR1, MCM3, TMEM86A, USP53, RAB43, HPS1, CH25H, BUB1, ACACB, COL6A3, CCL4, TRAIP, SPRED1,
ETF1, WDR26, TCF7, CLIP4, SEMA3B, IGFBP5, BAG3, PTP4A1, MSH2, MT-CO1, MT3, CRISPLD2, SLC5A3, ELL2, H2BC21, ETFB, COX4I1, ALDH3A1, BRCA2, IKBKB, MIR155, PKIG, DGAT1, BIK, CCR1,
DOCK8, CHCHD10, ARHGAP26, CALML4, PIM3, SERINC3, PIK3R3, FBN2, GINS1, RET, TTR, SELP, FHL1, PPP1R3C, GLDC, NT5DC2, FSTL1, ARL6IP5, GSTT1, CHRNB1, ENAH, HEY2, SDC2, LPIN1, MYH6,
PGPEP1, CAMTA1, KRAS, MYOM1, CLDN6, CYP7B1, RGS3, HYOU1, NME2, KPNB1, SLC25A10, SDHA, C1QB, NDRG2, DNAJC3, HSD11B1, CCNG2, BEX3, LPP, PDLIM5, MCCC2, RORA, POU5F1, MEF2C, SLC6A2,
HELLS, ENTPD5, PLA2G7, RND3, ETS1, PLK2, ACTA1, ECE2, SLC2A6, TAP2, ADAM19, ENTPD1, PRKACA, ARL4C, AXIN2, RAMP1, SPON2, DTNA, FBXO9, PRKAB2, PHKA1, MAOB, SLC29A1, ASPM, RBL2,
CDCA5, BCL2L2, SAA3P, ZFP36L2, ATP8B1, MX2, GABBR2, TYMP, ZFAND2A, PRDX3, DHRS3, AOX1, SFPQ, RGS10, ENDOD1, CD34, STEAP1, IRF8, CXCL16, CYP11A1, BTG1, LIF, PRL, PPA1, DYRK3,
NDUFB4, CFD, CTSK, GATM, BMP7, ACAT2, EIF5, ADA, MVD, ACP5, AK1, GRM1, TNFAIP8, RPS6KA1, ARNT, ID3, CYP2A6, SLK, ANTXR1, S100A13, YY1, SEMA5A, MACF1, KRT23, CLTB,
S1PR3, PNPLA8, GLRX, KNG1, FCGR2B, SLC12A2, AK2, P2RY2, PA2G4, MDK, AARD, TGFA, CHUK, TCF4, CST3, CYP7A1, CYP2D6, PLCD3, TEAD1, GOLT1B, LILRB4, SCARA3, DUSP6, ITGA4, MTUS1,
NCAPH, PLK4, CADPS2, HNRNPAB, SLC6A12, HHIP, PGM3, CSTF3, FXYD3, NUDT4, NDRG4, PAK2, GABARAPL1, FABP1, DGAT2, FGA, SLC10A1, UGCG, WEE1, ID1, CPEB2, PTPN3, TANK, GMFB, LBH,
HLF, ARHGAP18, MPC2, TSPAN13, MND1, RPS26, HNRNPD, ASAH2, EBI3, UNC13B, ADAMTS2, MEOX1, THRA, CYP3A5, CRH, SLC22A1, LMNB1, GRIA1, NME1, NTS, GABBR1, FAT1, AHCY, BARD1, PRKAA2,
ISG20, CPS1, RAN, PECAM1, SLC1A1, FUBP1, PLA2G12A, CMPK2, TFDP2, SPTLC2, ARRDC2, P4HA2, PSMB8, SFRP2, KYNU, ALDH7A1, ANLN, PGF, INSR, MXRA8, STAMBPL1, OSR2, ST3GAL2, ADI1, SULF2,
PSRC1, HHEX, SERPINI1, COX6A2, HSD17B2, GLB1, PFKFB4, AKT2, PKP2, ENPP3, SMARCA2, ADRA2A, PTHLH, IGFBP4, ACAA2, TPM3, GJB2, ALDOC, PLTP, PVR, RSAD2, CPE, CIDEA, HMGA2, PRSS23,
EFNB2, TMEM134, IRX2, NUDT18, GDPD5, CNTF, PITPNA, DCAF11, RDH10, MANF, LONRF3, TPST1, PPP2R5A, RPS15, ISOC1, ZIC1, PGD, BLNK, ADAM17, CD180, HAVCR1, INS, SLC13A2, GAB1, ATP5IF1,
DPYSL4, NFE2L1, SEMA3C, IL23A, MVP, NFIA, NR1D1, CKS2, ACO1, IL17A, PDSS1, ANAPC5, TMEM45A, SCARA5, ITGA2, RND1, NAP1L1, TACC3, SLC2A2, SIGMAR1, TGFBR1, TMEM119, FBP2, ARNT2, FNBP1,
CCS, THRB, PER2, FGFR3, KLF10, HBP1, ACTC1, NCAM1, BMP6, S1PR1, HLA-DQB1, RPL9, NPDC1, P2RY6, TSPAN5, NEBL, RIPK2, AK3, EIF3A, FSCN1, FIGNL1, MTHFD1, RPS3, HTR2C, GUSB,
VDAC1, GABRB3, PPP1R12A, GLUD1, MYD88, NPM1, AKR1B1, ACSS2, DSP, HNRNPK, MXI1, RPS3A, EPS8, BHLHE41, PTH1R, MIR150, ITGBL1, PHC1, GPR176, BICC1, LRP1, HK1, DDAH1, SORD, ECHS1,
CENPE, XPA, DNAJB4, CYP51A1, DPP4, KDM1A, BEX2, ARMCX3, CTPS2, B3GNT2, SGK3, GPR155, TREM2, SMOC1, KCNAB1, MARS1, PLD1, KCNMA1, IKBKG, PRKAR2B, RIPK1, AQP7, GSK3A, ACADS, PER3,
CMBL, SOX18, ERBB4, TBL1XR1, STK39, HTRA2, COL2A1, DNAJA1, IFI35, CLYBL, HSPB7, CREB5, LZTFL1, EHD3, DNAJC9, USP3, SRD5A1, PLA1A, GRK5, OTC, MT1H, ANK3, CDA, PABPC1, APLP2,
B4GALT2, MICAL1, GSE1, PYGL, EGLN3, UPP1, TRH, FGF21, ECT2, FGF1, CRKL, RFC5, GNA14, GRIK2, PGM1, TRPV4, SCG2, BCAR3, MBL2, RBBP7, ASRGL1, HEY1, BLVRB, DUT, ALCAM,
ACSL4, TNFRSF10A, SERPINA1, THRSP, GCK, PON1, FEN1, NEK2, MAFB, VCL, C4B, COX5B, ANKRD12, MRE11, NIBAN1, TWF2, SIN3A, HSPA12A, QPCT, BMPER, EIF4EBP2, SMURF2, SHISA2, WFS1, NDST1,
TRIO, ZMYND8, CYP2C19, CYP24A1, EHHADH, KYAT1, PRDX5, PRODH, PPP3CA, ZWINT, CLDN4, ACSL3, NEFH, ABTB2, TUBA8, ACAD9, CYTIP, SEC62, ADRB1, BDH1, LCP1, VKORC1, TES, GBE1, GLA,
FAH, HPSE, STAT5A, PER1, BHLHA15, CPXM1, BCOR, POLR3B, HACD4, TENM4, DOK2, RCAN3, G0S2, PLIN2, PIR, KPNA2, IGFBP6, AR, PCSK5, PHYH, HOXA1, NCAPG2, ENPP1, GAS1, LY6E,
CDC42EP3, RIN2, SLC31A2, MIR34A, IER5L, COMTD1, PITX2, BCHE, DPP3, HTR1B, CHAT, MYCN, SNAI1, LTA, FTH1, TMSB4X, RFC4, SLC27A1, TDO2, PNRC1, LAMA3, SST, CCNF, CTNNA2, GTPBP1,
NARF, PRR16, RBMS3, LSS, PITPNC1, PPIC, LIMCH1, PXMP2, PRRX1, ARHGEF2, SLIT3, H2BC5, H2BC4, SLC20A2, ACVR1C, CPNE8, COLEC12, OSBPL1A, TRIM63, COX8A, RAD18, IL13, HPRT1, AIF1, DYNLL1,
CDH11, DNAJB6, PRMT1, CSRP2, SORT1, NFKB2, NEFM, LITAF, ACTG1, GAST, PPP1R14A, NMT2, ABCA5, PDE4DIP, SOX17, PRICKLE1, ST14, SMPDL3A, ATP6AP2, FRMD4A, ATP10D, HSPG2, NANP, PNMT, CD109,
CHDH, SESTD1, MED14, PTPRM, HIVEP3, KIF2C, BCLAF1, TNFRSF21, CD59, TRAF2, ITGB8, CPD, RAB8B, GNB2, PLP1, TM4SF4, FRY, BZW1, KCNN4, CAMK2D, LAMP2, PSMA1, TBXAS1, PSMC4, PTTG1,
FMO1, CRTAP, TMEM33, ZFP91, RASGRP2, APLNR, WDR72, CIB2, IGF2BP2, PBX3, RPL30, AIF1L, SPINK5, SPSB4, LRRC8D, CLDN23, ABHD12, LYPLAL1, RPS20, DLL1, FOXP2, FLOT1, S100A1, TIPIN, ARHGEF3,
SLC12A1, RXRG, HSPA6, FKBP1A, DCLK1, SPAG5, IRAK1, UGDH, STK11IP, MT1X, CCK, CAPN2, FBXO5, VDR, SYN2, SMAD6, RARRES2, UBE2H, NUDT1, HMGCL, SLC12A3, LAMA2, CD55, CYP8B1, CPT1B,
PLCG1, HAL, CBS, SORBS3, GHITM, KCNA2, SLC17A8, MXRA7, MS4A7, ATRNL1, PHF1, NODAL, TCEA2, HSPB2, FUT4, PUS3, SLC66A2, GRIK3, ATP6V1C2, PFAS, NEB, SAXO6, SAMM50, PARM1, ORAI1,
SNX9, AIG1, TRIM13, GRHL1, GGCX, CETN3, CMTM7, CLSTN1, TLCD4, GINS3, ABCB10, TBC1D1, PES1, HEYL, TGIF2, NCOA3, HPX, CRABP2, BAG1, GRM5, SLC6A9, MAL, HNF1A, IL11, ABCG1,
KCNA5, SLC4A2, RAD54L, TSLP, SLC7A8, WWTR1, KCND2, CDT1, NCAPG, PPARGC1B, DKK1, HS6ST2, KDSR, P2RY14, TTLL12, VIL1, SH3YL1, SLC25A24, TCEAL8, SPR, COL16A1, C3AR1, GSTT2, KIT, SH3KBP1,
C1QBP, PSMD4, APOM, KRT15, ECM1, PTBP1, RABGAP1L, NUDT7, TRIM16, LY86, NTRK3, GAS7, L1CAM, SAA2, PPM1B, TSPAN8, ELOVL3, ETFDH, RIPPLY3, ADNP2, MBOAT2, PSAP, ACADL, GNAI1, TFF1,
GAMT, BMAL1, IL33, CA3, ADH1A, IL7R, HTRA1, RARB, ADCY5, CYFIP2, NID2, TMEM37, CDH17, P2RX4, PDCD5, SLC19A2, TRIB2, PLP2, ARHGEF7, SRSF3, COX7C, PELI1, SEPHS2, ELOVL2, IDH1,
DCAF8, MAMDC2, PSMD3, AKTIP, SLC25A23, GYPC, SH3BGRL3, CD164, ACOT9, MTMR4, C1QTNF4, PHLDB2, EMILIN2, CAPN6, NHERF1, KRT17, SLC22A4, VIP, CD47, CSF1, EVI2A, FANCA, CREG1, RORC, ABHD2,
LRRFIP1, NABP1, SCNN1G, OLFM1, IL17RB, VAT1, ALDH9A1, SLC22A3, H1-2, COL11A1, MXD1, NEDD4L, IFNGR1, MTHFSD, ITPKB, EHBP1L1, SIRPB1, GLIPR2, SCAF11, CDC42SE1, TTF2, EZH1, SP4, EIF1AX, WLS,
TNK2, CRLF1, JADE1, PLEKHA2, CCL20, SLC7A5, TXN2, GART, F2RL1, HSD17B11, ECE1, THY1, RPL31, CACYBP, SGO1, ARRDC3, RPL27A, DDR1, CCPG1, TRAP1, RBBP8, ARF1, PNPLA2, LTB, CEBPG,
SREBF2, GNE, TM7SF2, MAPK13, FUT8, ASL, RHOU, LGALS8, ETFA, SFXN1, DTL, CD4, SYK, GDF10, SOAT1, MEIS1, ACTN2, RNF145, PFKFB2, WAS, KCNE3, PNKD, MFAP2, XCL1, SUV39H1,
MOCS1, DEPTOR, RERG, TAPBP, SEMA4D, GABRA1, KLHL24, NFIB, BCL2A1, ART5, SCUBE2, MIR10B, GLB1L, PRDM16, GTPBP3, CHRNA4, AGRN, AGO2, CAMK2N1, NLRP3, DHRS2, NET1, ZEB2, PSMC3IP, ITPR3,
CADM1, GPD1, MDH1, CITED4, MUC4, PRMT2, CHTF18, IRAK3, SEPTIN4, PCOLCE2, PTP4A3, AKR1C3, HTR1A, GCNT2, PCSK6, MKNK2, IFI27, CDK7, FGF2, CISH, VNN1, OPRK1, NEFL, LRRC1, MIR15B,
TMEM54, CYP4A22, PPP1R7, EML1, NETO1, CDKL2, PPAN, GRIA4, TLCD1, FARS2, WSB2, PNISR, SUV39H2, CYB5R1, COL4A6, ICA1, ING1, SMPD1, NFKBIE, NPY1R, HSD17B6, PFKM, TIMELESS, AKR1C1, SORBS1,
CXADR, ALDH1L1, ANKRD37, UBB, FGF10, FLNB, KAT2B, HRK, ETV5, IVD, LIPA, CDK5, MYH9, SUCLG1, JAK2, ZEB1, CANX, CYP4B1, SDC1, CD24, SLC38A1, TMTC2, RGS17, MMP15, WNT5B,
SESN3, TENM3, ARRDC4, MNS1, SIX1, SAP18, SNRPB, RPS14, MPDZ, TOX3, RPL21, AKR7A3, CHSY3, IRF7, CYP2C8, SELENOP, AKR1B10, LAMB1, KRT7, RRAS2, APLN, LSP1, TAGLN2, RBPMS, IL20RB,
OGFOD1, POLR1A, AFMID, OSBPL7, KCNG1, AMY1A, TNFRSF1B, WT1, CYP4A11, NRF1, LCAT, PDK3, RASA3, SH3GLB1, CCAR1, ZMIZ1, INPP5A, MMP16, PAIP1, ST8SIA4, TNFSF13, EHD4, FRMD6, SEPHS1, TP53I3,
SLC23A2, LXN, DPYSL2, PDLIM1, RETSAT, ILK, PGRMC1, PSMD12, DCXR, SLCO2A1, TP53INP1, DIO3, CNN3, LAMC1, RPL13, BLM, BGN, SLC38A2, GATA4, SPRED2, AQP2, ABHD3, PPFIBP1, IRX3, MYO10,
FOXJ1, MAGED2, SLC3A1, CD163, RNF13, GCAT, HLA-A, MRPL15, GLOD4, TSHZ3, P3H3, EPM2AIP1, SPI1, UGT2B17, ANG, GOT2, RAF1, GRIN2A, DIO2, POGZ, PRKDC, SH3BP5L, NCOR1, HDC, C1QTNF7,
PROC, LPIN3, ITGA8, DNAJC10, BAIAP2, CLEC2D, EPHB2, LGR5, GNAT1, PDLIM3, RBM14, CISD1, NDUFS8, COX7A1, WNT11, DAD1, ASIC2, CNTN1, SH3BP5, PSMB2, SLC4A4, SLC25A25, VCP, SIK1, EIF2AK2,
CXCL3, ISLR, DNAJC19, SCFD2, MANSC1, PRRX2, IFT57, DDX27, MDFIC, SAP30L, IL15RA, CIAPIN1, BPHL, MCUB, CBR1, OLFML3, RACK1, JUP, HSD17B10, ESPL1, IFIT2, SMC2, NFATC4, RPS24, ARPP19,
ARL4A, CHN2, DDX6, ITPKA, RAPH1, BCAT2, MSI2, CARD10, MPST, NDUFS4, IL12RB1, SLC9A3, GIPC2, OPRM1, TIPARP, PRKCZ, RGS5, OGT, CYSLTR1, EFEMP1, GAD2, BACH1, EXT1, IL13RA2, ALDH1L2,
OMD, PGM2L1, CENPN, RBMX, PAX3, ADAMTS9, PYCR1, GNAI3, GAS2, SNRK, RAI14, MAP3K1, RAD50, HOXA11, MARS2, IGSF8, CDK20, PLSCR2, IFI16, KLHL23, DBNDD2, WNK4, DHTKD1, MS4A6A, SUSD3,
FMN2, ING2, METTL3, BCAN, TMEM106C, SLC22A8, YWHAG, APOC1, P4HA1, ADK, CXCL11, SPIRE2, ARL10, ISLR2, TBC1D9, PTGER4, ADAMTS1, BDKRB2, ADCY6, CRABP1, MMP11, PRDM1, ASGR1, LGR4, RPL32,
MLLT11, SLC2A9, ORM2, PRSS8, GTSE1, FOXP1, NR2F1, TNS1, TAT, BMP2, ADRB3, CHRNB2, SYNPO2, KAZALD1, POLI, FAM110C, NDUFA9, VEZF1, OTULINL, PRMT5, MEP1B, SLC22A17, LRP11, MSRB2, SH3BP4,
ATG3, PNLIPRP1, SLC22A7, PSMB3, GUCY1B1, NINJ1, BRIP1, RAB27B, MKNK1, CKLF, AVPI1, STARD4, CTPS1, HIBADH, EDEM1, SERP1, AACS, GJA4, TARS1, CRYM, PTPRE, ST3GAL6, DAP3, PLG, IGF2R,
ROCK1, MT1E, SNAI2, HADHB, AKR1A1, NECTIN3, CARHSP1, SDHB, CENPU, MYL1, ATP1A3, LATS2, TEF, SRPX, NGEF, THBS4, RAB3D, GAS2L1, SERPINB6, MARK1, IMPDH1, MMP17, NRG4, RASSF3, MMP23B,
SENP6, IL4I1, SERTAD4, CGNL1, SMPD3, KRT5, MARVELD3, UBE2I, PTPRF, IL4R, NDC80, ITGA1, HPGDS, ABLIM1, NEIL3, CD53, B4GALT1, FZD5, COX17, TRPV2, CHGA, MAP1LC3A, RRBP1, SLC41A2, DPP7,
CES2, DAPK1, CKS1B, SLC7A6, CDYL, CBX6, ZNRF1, NANS, CLCA2, CD84, NTNG1, MSRB3, RHOJ, FGF4, MAS1, RPL36, SFTPB, KCNMB4, OSBPL6, BACE1, BNIP1, RYR3, PTGFRN, S100P, BCAM,
YPEL3, LAD1, AEN, UBE2D2, ANXA7, PYGB, RIGI, GALE, ACTR3, MARCKSL1, DUSP14, PZP, SLC26A2, AJUBA, ALDH4A1, TNFRSF11A, PTPN11, HSD17B7, SLC6A6, MECP2, IL3, PDCD4, LTF, TRMT44, RELT,
MRPL27, SHPK, MIR30D, CSF2RBP1, H2BC12L, TMIE, ARHGAP9, XKR5, APH1A, PSMB7, PDGFC, PLAA, CLEC7A, GGH, LTBR, ETV4, C1R, CSE1L, ARHGAP11A, RRAS, DDT, DTYMK, RPS8, PAH, S100G,
ID4, TRIP13, PGLS, FNDC5, ACE, POPDC3, FXYD6, MCOLN2, PDZD2, MREG, MBD3, MIB1, TRAK1, ULK2, RORB, SLC24A3, MT1M, NAPA, BATF, ATE1, RHOBTB2, SH3PXD2A, TSPYL3, ENO2, TNFSF11,
OGG1, RUNX2, DLGAP5, KIF1B, SKIL, PDP1, SCNN1B, EFHD1, CSF2RB, KCNK1, IL10RB, PLCE1, TOMM20, SLC22A9, DPYSL3, TJP2, H4C16, CACNA1A, GFRA2, RSRP1, PNPLA3, ALDH3A2, HSPA1L, MAPK10, AMPD3,
SMAD4, PAX6, CDKN2B, CPEB1, BEX1, H1-3, NTN4, ZC3H12A, OAZ2, OAZ1, APPL2, GALNT15, LAT2, SOBP, HNRNPH3, NXN, HAX1, AXIN1, ECHDC2, STEAP3, RNF34, SURF1, ECHDC3, ALPK2, ASB13,
TMEM100, SOX13, NETO2, RAB15, LYSMD2, TOX, INMT, NSD2, BBOX1, RGCC, RECK, DFFB, SVIL, KNSTRN, HPCAL1, NFATC3, PPP1CA, EIF4B, SPG21, BOC, RASL12, TAFA5, PGBD5, ERI1, STARD7,
TUBGCP5, ACOT2, CHRM3, UGT2B7, ENO3, LIG1, MMP10, PTGER3, PGAM1, SPTAN1, CDC34, CBX5, HDAC4, ATP5PO, FZD1, RAPGEF4, RIOK3, STK17B, DLC1, SKI, RASSF5, CDK14, WWC1, MAGED1, MTAP,
ECHDC1, RAB10, NUAK1, TM6SF1, NPHP4, LAP3, LAMTOR2, CD86, FABP7, CEACAM1, SERPINB9, TUBA1B, GARS1, IFI44, HDAC5, IFIH1, SLC10A2, CRK, CA12, EIF4G2, FDX1, NF1, POLA2, ST13, MVK,
GZMA, RPS2, BAZ1A, PGR, GSTA5, ITGB4, ANPEP, IDH2, TERT, TMC5, CRADD, DYNLL2, CLSPN, TMEM132A, CTNNBIP1, ZHX2, MPZL2, SLITRK4, PRKAR1B, HOMEZ, TLN1, STRBP, MPP7, ACIN1, PGAM5,
HDHD3, TMEM98, SLC41A3, GOLM1, HSD3B2, TNFRSF25, PRND, SLC7A7, CBL, MPG, ADH5, DZIP1L, RAB14, E2F3, ST3GAL5, OLR1, ETS2, BHLHE40, CXCR2, NAT8, CACNA2D1, SYNE1, MAP3K7, FBLN5, CCL8,
MASP1, VPS13A, FLRT3, MAP6, ADSS1, SERINC1, CLIC5, CMTM6, SMYD3, HSPB3, EIF4E2, BAG4, FZD6, SCN3B, SGCB, SLC43A1, CACNB3, LFNG, TOMM70, GFI1, NR2C1, SEC23A, EHD2, NKX2-1, RPS13,
RRAGC, NAIP, CDS2, KAT6B, RAD17, PIP5K1B, FZR1, CALM2, DCT, IFITM3, ELAVL1, MT-CO2, NEDD4, DUSP2, NAT1, CTSV, ZFP90, GRIN3B, KCTD20, SLC35E4, HOXB1, SLC37A2, WWC3, NUDT19, ORAI2,
DDN, ADAMTS15, PATZ1, IL11RA, MFSD2A, SLC35A3, CLEC6A, APOC3, MGST3, RPL12, ADCY2, SLC25A36, SLC38A3, DAAM1, KLK6, CHSY1, NIT1, TRERF1, LIMK2, EPSTI1, SNTG2, DOCK4, AGTPBP1, HOMER2, GASK1B,
RRAGD, PTPRS, PGLYRP1, FTL, NR1H3, CYP19A1, ACTN1, STOM, NRP2, PROS1, ALDH5A1, STAT5B, INHA, IL10RA, CSTB, HIGD1A, TTC3, DBN1, CAD, DLAT, TREX1, NR1H2, BCL10, IDE, LMNA,
ITGAX, YWHAQ, EMP3, GRB14, IL1RAP, INCENP, CHAF1A, CHAF1B, MDH2, RPS27L, SNRPD1, TCEA3, RNF19B, ATP5ME, RHBDF2, NFE2, NPR2, ST8SIA2, ETV6, LGALS9, JCHAIN, DSG2, ROBO1, PANX1, MEG3,
GLI3, SH2B3, PHLDB1, NDUFV1, SRPK1, RPS4X, HTRA3, RNF207, MAD2L1, THNSL1, POLR3D, CST8, COL18A1, MORC4, TRDMT1, NAP1L2, PRR15L, EMC3, DHX33, CLN6, SLC44A3, SINHCAF, PFDN4, SLC30A9, KATNB1,
NAPSA, PIGW, CBLN2, ANAPC11, KLB, ASPNAT, WFIKKN1, RNASE2, NOTCH1, BOK, KCNN2, HNRNPH1, BSG, ASPA, ATP1B3, H2AC6, GDA, PDPK1, STAT2, KIF11, MSH6, GJC1, YBX1, AQP11, FAM20C,
STK10, PIP4K2A, TNRC6A, ATP6V0C, ARL6IP1, RCC1, CAPZB, DNAJB5, EPS15, BSPRY, SLC44A1, RAB23, STK4, CD200, PEMT, ARL5B, TLE1, LTBP2, CSDE1, FAIM, SPRY1, MYB, PRKACB, TRAF6, CNN1,
PPP1R10, VTN, SELE, CPT2, TNNT2, CCR5, SSBP4, MAGEE1, CREG2, GRTP1, KLHL27, TUBG2, EFNA2, CCDC88C, NDUFB11, ATP5F1C, NPC2, NMI, PLCD1, GTF2H5, JARID2, RBM24, UBTF, SYNPO, OSM,
ZFPM1, PSMD1, UBFD1, NEK4, SCLY, GABPB1, PAFAH1B3, CTNND2, DLG4, CKAP2L, PLS3, RCN2, RETREG1, JDP2, CRIM1, ATP6V1A, EIF4A1, MBD2, IQGAP3, GABRB2, HMGCS2, MB, FECH, NPHS1, IHH,
MYLIP, OXTR, SSTR2, UMPS, CSRP3, AMBP, SPRY2, SLC19A1, CES1, PTPN12, LPCAT3, ADCY9, MEIS2, USP9X, PTPN21, MSRA, NIPBL, POLR3K, KPNA4, TRIM28, REEP5, SDHC, SMTN, MAP3K4, TLN2,
ELK3, FCGRT, SFXN4, MEF2D, TIAM1, GRB7, TFEC, CREBRF, HAO1, FGFR2, CFI, CHKA, PAFAH1B1, CALD1, KIF15, SLC37A4, PHEX, SRSF2, MTF1, SYNGR2, P2RX3, ANKRD33B, MRPL42, PAX2, LNX1

Set: Disease Models, Animal
Link: http://ctdbase.org/detail.go?type=disease&acc=MESH:D004195
